Gene list: epidermis morphogenesis (GO:0048730)
Species: Caenorhabditis elegans
Database: WormEnrichr library GO Biological Process GeneRIF Predicted zscore
Set type: genes predicted for the term from their co-expression with genes already linked to it

Genes (200):
aat-3, aex-3, afd-1, ajm-1, alg-1, apa-2, atf-2, atgp-1, attf-4, B0198.3, B0353.1, bam-2, blmp-1, C06B8.7, C08G9.2, cam-1, cbp-1, cdh-1, cdh-3, cdh-4, cdh-5, cdh-9, ced-11, cfi-1, chd-3,
chd-7, che-3, chts-1, clc-8, clec-78, cnt-2, coh-1, col-76, col-99, crb-1, cst-2, D2005.6, daf-19, daf-3, ddr-1, ddr-2, dep-1, dex-1, dgn-1, din-1, dip-2, dlg-1, dnbp-1, dpy-21, dre-1,
dys-1, ebax-1, egl-19, egl-30, egl-46, elks-1, ephx-1, epi-1, exc-7, F07C6.4, F10G8.8, F11D5.1, F14B4.1, F25F8.1, F39C12.1, F43B10.1, F46H5.4, F47G4.4, F53B3.3, F53B3.5, F54C8.6, fasn-1, fln-2, fmi-1, fmil-1,
frm-5.1, frm-7, gap-2, gck-4, gei-4, gei-8, gldi-9, gogo-1, gpb-1, grdn-1, grh-1, hbl-1, hlb-1, hmr-1, hum-4, hum-6, ifa-3, igcm-1, igcm-3, jac-1, jmjd-3.1, K09F5.6, klc-2, kpc-1, lam-1,
lam-2, ldb-1, let-526, lgl-1, lin-14, lin-17, lin-59, lrch-1, lrk-1, lron-11, lrp-2, mab-20, madd-2, magi-1, max-1, mig-10, mig-15, mig-38, mig-6, myrf-2, nab-1, ncam-1, nhr-119, nlr-1, noah-1,
noah-2, osg-1, par-1, pat-3, plx-1, plx-2, pqn-41, ptp-1, ptp-3, ptr-25, ptrn-1, R03H10.2, R09E10.5, rbc-1, rga-2, rga-9, rig-1, rpm-1, rrc-1, rsf-1, sax-3, scd-1, sec-16A.2, set-16, set-19,
shn-1, slo-1, sma-1, sma-9, spc-1, src-1, ssl-1, sup-26, sup-37, syd-1, syd-2, syg-1, syg-2, T28D6.4, tag-278, ten-1, tln-1, toca-1, toe-4, tol-1, ttx-1, ttyh-1, tub-2, unc-33, unc-34,
unc-44, unc-5, unc-51, unc-53, unc-70, unc-73, unc-83, vab-1, vab-10, vab-3, vps-50, W01C8.5, W03G11.4, wdfy-3, wdr-62, Y39G10AR.11, Y43F8C.3, Y64G10A.7, Y75B8A.6, zag-1, zfh-2, zfp-1, ZK287.1, zoo-1, ztf-6
